Organism: Pseudomonas aeruginosa PAO1
Source: Gene Ontology annotations
Aspect: biological process
Evidence codes: IEA electronic annotation

Genes annotated directly (1):
- PA1491 (transporter): involved in, IEA

GO term: ethanolamine transport
The directed movement of ethanolamine into, out of or within a cell, or between cells, by means of some agent such as a transporter or pore. Ethanolamine (2-aminoethanol, monoethanolamine) is an amino alcohol that occurs widely in living organisms as a constituent of certain types of phospholipids, such as phosphatidylethanolamine.
Identifier: GO:0034229
Synonyms: 2-aminoethanol transport; monoethanolamine transport
Parent terms: is a amine transport; is a organic hydroxy compound transport
